GO term: lung saccule development
Species: Mus musculus
Database: Gene Ontology annotations
Description: The biological process whose specific outcome is the progression of a lung saccule from an initial condition to its mature state. The lung saccule is the primitive gas exchange portion of the lung composed of type I and type II cells.
Identifier: GO:0060430
Parent terms: is a animal gross anatomical part developmental process; part of lung alveolus development
Child terms with annotated genes: alveolar primary septum development (1); alveolar secondary septum development (4)
Aspect: biological process
Evidence codes: IEA electronic annotation; IGI genetic interaction; IMP mutant phenotype; ISO sequence orthology

Genes annotated directly (8):
- Asxl1 (ASXL transcriptional regulator 1): acts upstream of or within, IMP PMID:24860998
- Creb1 (cAMP responsive element binding protein 1): acts upstream of or within, IMP (results in development of left lung alveolus) PMID:21408140; IMP (results in development of right lung middle lobe alveolus) PMID:21408140; IMP (results in development of right lung cranial lobe alveolus) PMID:21408140; IMP (results in development of right lung caudal lobe alveolus) PMID:21408140; 1 more
- Fgf10 (fibroblast growth factor 10): involved in, IEA; ISO
- Gata6 (GATA binding protein 6): acts upstream of or within, IGI with Nkx2-1 (results in development of lung) PMID:17164424
- Ltbp3 (latent transforming growth factor beta binding protein 3): acts upstream of or within, IMP (results in development of lung alveolus) PMID:16049328
- Nkx2-1 (NK2 homeobox 1): acts upstream of or within, IGI with Gata6 (results in development of lung) PMID:17164424
- Ptges3 (prostaglandin E synthase 3): acts upstream of or within, IMP (results in development of lung) PMID:17438133
- Tnrc6c (trinucleotide repeat containing 6c): acts upstream of or within, IMP PMID:28811219

Further genes annotated to more specific terms (5):
Foxa1, Stra6, Fgfr3, Fosl2, Fgfr4
